# PHLDB3

Organism: Homo sapiens
Source: miEAA, NPInter mature

microRNAs (2):
hsa-miR-15b-5p, hsa-miR-331-3p
